Plasmodium vivax malaria
Rattus norvegicus, Alliance of Genome Resources disease annotations

A malaria that is caused by the protozoan parasite Plasmodium vivax, which induces paroxysms at 48-hour intervals.

Identifier: DOID:12978
Synonyms: malaria by Plasmodium vivax; vivax malaria
Parent terms: is a malaria
Evidence codes: IEA electronic annotation

Associated genes (1):
- Ackr1 (atypical chemokine receptor 1 (Duffy blood group)): implicated via orthology, IEA based on ACKR1 (Hsa)
